Lacticaseibacillus paracasei ATCC 334: curated Gene Ontology annotations
Source: UniProt-GOA
Evidence codes: IEP expression pattern; IPI physical interaction

DNA-binding transcription repressor activity (molecular function, GO:0001217)
- LSEI_0809 (Catabolite control protein A): enables, IPI with RefSeq:NC_010999.1 PMID:16075200

transcription cis-regulatory region binding (molecular function, GO:0000976)
- LSEI_0809: enables, IPI with RefSeq:NC_010999.1 PMID:16075200

negative regulation of DNA-templated transcription (biological process, GO:0045892)
- LSEI_0809: involved in, IEP PMID:9352913; involved in, IEP PMID:16075200

protein-DNA complex (cellular component, GO:0032993)
- LSEI_0809: part of, IPI with RefSeq:NC_010999.1 PMID:16075200
